# HEYL (hes related family bHLH transcription factor with YRPW motif like)

Organism: Homo sapiens
Source: ChEA3 tissue library, circulatory
Content: genes co-expressed with the factor in samples of this tissue

Co-expressed genes (299):
ENPEP, DIP2C-AS1, GRIA1, ZNF471, NUDT16L2P, SOX6, MUC20, PPP1R12B, GAB1, NXNL2, TAC4, ATP10B, LRRTM2, FRK, ZDHHC15, CD180, POTEC, ZSCAN30, ZNF480, NRXN1, STK33, RABGAP1L, SPARCL1, RP11-749H20.3, DPY19L2P1,
NOPCHAP1, TPH2, LECT2, HTN1, DPY19L2P2, ASB4, ZNF670-ZNF695, EPPIN, CDKL5, TMEM182, FGF13, CYP46A1, DLG2, KCNV1, KIAA1328, PCDHA4, TRAPPC3L, ZNF529, CCDC122, CCDC148, CCDC83, SPATA6L, FAM228B, AC024560.3, A2M,
OPHN1, MTRFR, RP11-453N18.1, TTN, AP002962.1, WDPCP, CYP4F11, ATP9B, CAPS2, RPAP2, TPRXL, ANKLE1, ADAM32, ZNF154, ACOT11, MIPOL1, PRDM5, SYNPO2L, CLN5, CCDC169, INTU, CORIN, C8orf34, RP11-536C10.3, ABO,
TMEM45A, INPP4B, BCO2, ORC4, MPPED2, AKAP13, AKAP19, ABCC9, DPY19L2, POU5F2, BLOC1S6, NTRK3, DMD, CFAP69, SYN3, PDE4DIP, TLCD4, ARHGAP5, C4BPB, SZT2, TMEM212, RP11-47I22.4, SGCD, MAOB, SOX5,
CYB5R5, CARINH, HIPK3, STK3, SPTLC3, GALR1, NHLRC2, SPATA6, SCART1, EFCAB6, UGT1A7, TMC2, CCDC125, NEDD4, ARHGEF9, DGKG, B3GAT1, XRCC2, KANSL1L, PGBD2, LPP, ZC3H11D, FSIP2, MAGI2, RP11-415I12.2,
PPM1L, CCDC171, LCLAT1, SHISA9, RHEBP3, PRKAA2, KPNA5, SHC4, PARM1, FAM47E, LONRF2, EFHC1, KLF8, MCF2L, ASTN2, ZNF91, RDH16, RAB21, TET1, FAM241A, CCDC141, COL28A1, UTS2B, SRD5A1, GAS7,
JAM2, CYSLTR1, FBXO15, TEX35, NEBL, BEST3, L3MBTL4, SOX10, CACNA1C, CC2D2B, ADAMTSL3, ZNF44, TNS1, CFL1P1, IGFL4, RP11-504P24.3, RP11-33B1.1, UBN2, CTD-2554C21.2, DAPK2, RP11-455G16.1, STYXL2, ARHGAP26, SCN7A, ZNF280D,
PALM2AKAP2, ADRB3, STARD9, ACSM2A, CCDC30, PRELP, TBC1D8B, PPM1A, PGM5, ACSS3, GUCY1A2, PURA, MORC4, TTC34, ACTC1, ST8SIA5, SPP2, TEX9, PLEKHA5, CYSLTR2, TRMT9B, ATP1A2, CHRNA2, ANO5, DYNAP,
FCRL5, MYOM3, RP5-1021I20.4, EFCAB13, CSPG4P12, DDHD1, UNC80, MGAT4C, STX19, ZNF750, ZNF37A, PEAK1, CCSER1, DELEC1, RP11-358D17.1, AL023806.1, COL6A6, SERPINA10, NFX1, RRAGD, TRDN, ERVW-1, ZNF445, BMS1P1, SYCP1,
MB, CCDC160, CDK18, RCAN2, RP4-533D7.3, GPR52, L2HGDH, AP3B2, HLF, ANO1, SNX18P3, GPR17, ESRRG, LINC02898, ZNF680, SYNPO2, PARP15, KLF9, CHP2, IGSF9B, AACSP1, ZNRF2, FTO, SRL, RGMA,
ADCY1, SSBP2, PGM5P2, RASEF, CCDC144A, CNTNAP2, ADGRL3, QKI, OLA1P3, LHFPL5, RYR2, SYT15, KIAA0825, NPAP1, NFIA, MTRNR2L11, FAM135A, ZNF233, PLA2G5, FYB2, CASQ2, PDZD2, RORA, CYP2J2, ZNF814,
ZNF106, OMG, SULT1C5P, RGS6, PPP2R2B, CTD-2311M21.2, PXDNL, MYOT, RPS4XP5, PDE7A, AP000705.8, IFNW1, CREB5, PLCB4, UBR3, RNPC3, APOL4, EYS, ZBTB20, MYORG, AC074367.1, LASP1NB, ANKRD20A19P, MKLN1
